Disease: autosomal recessive nonsyndromic deafness 97
Species: Rattus norvegicus
Database: Rat Genome Database disease ontology annotations
Description: An autosomal recessive nonsyndromic deafness that has material basis in mutation in the MET gene on chromosome 7q31.
Identifier: DOID:0110539
Synonyms: autosomal recessive deafness 97; AUTOSOMAL RECESSIVE NONSYNDROMIC HEARING LOSS 97; DFNB97
Parent terms: is a autosomal recessive nonsyndromic deafness
Evidence codes: ISO sequence orthology

Genes annotated directly (1):
- Met (MET proto-oncogene, receptor tyrosine kinase): ISO from ClinVar PMID:10327054 | susceptibility, ISO from OMIM
